Organism: Schizosaccharomyces pombe
Source: PomBase single-locus phenotype annotations

Genes whose perturbation gives this phenotype (2):
- tsc1 (Rheb GAP, hamartin Tsc1): tsc1delta (deletion, Substance quantification) PMID:14718525
- tsc2 (Rheb GAP, tuberin Tsc2): tsc2delta (deletion, Substance quantification) PMID:14718525

Phenotype: normal cellular lysine level
A cell phenotype observed in the vegetative growth phase of the life cycle in which the amount of L-lysine measured in the cell is normal (i.e. indistinguishable from wild type).
Identifier: FYPO:0002747
Synonyms: normal cellular L-lysine level; normal cellular lysine level during vegetative growth; normal level of lysine in cell
Parent terms: is a normal level of substance in cell during vegetative growth
